B cell, Adrenal gland, Neuroblastoma
Homo sapiens, CellMarker 2.0

Cell Ontology: CL:0000236
Papers: Single-nuclei transcriptomes from human adrenal gland reveal distinct cellular identities of low and high-risk neuroblastoma tumors. Nature communications 2021 (PMID 34493726)
Tissue: Adrenal gland
Condition: Neuroblastoma

Marker genes (2):
- IGHM (immunoglobulin heavy constant mu): experiment (PMID 34493726)
- MS4A1 (membrane spanning 4-domains A1): experiment (PMID 34493726)
